Organism: Rattus norvegicus
Source: miEAA, miRWalk GO mature

microRNAs (8):
rno-miR-1-3p, rno-miR-130a-3p, rno-miR-290, rno-miR-30a-5p, rno-miR-30b-5p, rno-miR-30c-5p, rno-miR-30e-5p, rno-miR-382-5p

microRNA set: GO0003289 atrial septum primum morphogenesis
